Organism: Dictyostelium discoideum
Source: Gene Ontology annotations
Aspect: biological process
Evidence codes: IEA electronic annotation

Genes annotated directly: involved in, IEA (6):
DDB_G0272192, DDB_G0275773, DDB_G0279275, DDB_G0283191, DDB_G0291824, DDB_G0292432

Further genes annotated to more specific terms (21):
- clcA (CLC 6/7 family protein)
- clcB (CLC 6/7 family protein)
- clcC (CLC 6/7 family protein)
- clcD (CLC 6/7 family protein)
- clcE (CLC 1/2 family protein)
- clcF (CLC 1/2 family protein)
- DDB_G0268060 (hypothetical protein)
- DDB_G0268074 (hypothetical protein)
- DDB_G0274481 (EXS domain-containing protein)
- DDB_G0276663 (hypothetical protein)
- DDB_G0283633 (hypothetical protein)
- DDB_G0286611 (RNA recognition motif-containing protein RRM)
- DDB_G0289423 (EXS domain-containing protein)
- DDB_G0290313 (hypothetical protein)
- DDB_G0290647 (EXS domain-containing protein)
- DDB_G0295753 (mitochondrial substrate carrier family protein)
- mcfN (mitochondrial substrate carrier family protein)
- ragA (Ras-related GTP-binding protein)
- ucpA (mitochondrial substrate carrier family protein)
- ucpC (mitochondrial 2-oxoglutarate/malate carrier protein)
- xpr1 (EXS domain-containing protein)

GO term: inorganic anion transport
The directed movement of inorganic anions into, out of or within a cell, or between cells, by means of some agent such as a transporter or pore. Inorganic anions are atoms or small molecules with a negative charge which do not contain carbon in covalent linkage.
Identifier: GO:0015698
Parent terms: is a transport
Child terms with annotated genes: phosphate ion transport (8); chloride transport (9); molybdate ion transport (1); thiosulfate transport (1); sulfate transmembrane transport (6)
